# Cataract, congenital, cerulean type 1

Organism: Homo sapiens
Source: DisGeNET, curated associations
Class: Congenital Abnormality

Associated genes (4):
- CRYBB2 (crystallin beta B2): score 0.63; CTD, ORPHANET; 2 papers
- MAF (MAF bZIP transcription factor): score 0.41; ORPHANET; 1 papers
- MIP (major intrinsic protein of lens fiber): score 0.31; ORPHANET; 1 papers
- CRYGD (crystallin gamma D): score 0.30; ORPHANET; 1 papers

UMLS: C0344523
